Organism: Arabidopsis thaliana
Source: Gene Ontology annotations
Aspect: biological process
Evidence codes: IBA biological aspect of ancestor; IMP mutant phenotype

Genes annotated directly (2):
- TERT (telomerase reverse transcriptase): involved in, IMP PMID:10611295; IBA
- ATR (Ataxia telangiectasia-mutated and RAD3-like protein): acts upstream of or within, IMP PMID:10611295

Genes annotated directly: involved in, IBA (10):
AT1G52950 AT2G05642 AT3G03920 AT4G19130 AT5G18180 RAD50 RPA1A RPA70B RPA70C RPA70D

GO term: telomere maintenance via telomerase
The maintenance of proper telomeric length by the addition of telomeric repeats by telomerase.
Identifier: GO:0007004
Synonyms: telomerase-dependent telomere maintenance
Parent terms: is a RNA-templated DNA biosynthetic process; is a telomere maintenance via telomere lengthening
